HP_RIGHT_VENTRICULAR_DILATATION
Homo sapiens, MSigDB 2026.2.Hs, Human Phenotype Ontology

Right ventricular dilatation. Enlargement of the chamber of the right ventricle, which can be defined echocardiographically as a right ventricular to left ventricular ratio greater than 1:1. [https://orcid.org/0000-0002-0736-9199, PMID:17715105, PMID:24075286, PMID:37443588]

Exact source: HP:0005133

Members (23):
- SOX17 (SRY-box transcription factor 17)
- FNIP1 (folliculin interacting protein 1)
- SCN5A (sodium voltage-gated channel alpha subunit 5)
- NRAP (nebulin related anchoring protein)
- TBX20 (T-box transcription factor 20)
- MYH6 (myosin heavy chain 6)
- KDM2B (lysine demethylase 2B)
- CDH2 (cadherin 2)
- IPO8 (importin 8)
- TRAPPC11 (trafficking protein particle complex subunit 11)
- SGCG (sarcoglycan gamma)
- NKX2-5 (NK2 homeobox 5)
- TLL1 (tolloid like 1)
- CITED2 (Cbp/p300 interacting transactivator with ED-rich tail 2)
- EMD (emerin)
- CTNNA3 (catenin alpha 3)
- ALG9 (ALG9 alpha-1,2-mannosyltransferase)
- ALPK3 (alpha kinase 3)
- GATA4 (GATA binding protein 4)
- GATA6 (GATA binding protein 6)
- EFEMP2 (EGF-like fibulin extracellular matrix protein 2)
- ACTC1 (actin alpha cardiac muscle 1)
- TGFB3 (transforming growth factor beta 3)
